Organism: Homo sapiens
Source: Harmonizome dataset HMDB Metabolites of Enzymes
Set type: metabolite
Association: protein-metabolite associations by manual literature curation
Measurement: association by literature curation

Genes (34):
- APOA1 (apolipoprotein A1)
- APOA4 (apolipoprotein A4)
- APOA5 (apolipoprotein A5)
- APOB (apolipoprotein B)
- APOC3 (apolipoprotein C3)
- APOE (apolipoprotein E)
- CD36 (CD36 molecule (CD36 blood group))
- CEL (carboxyl ester lipase)
- CES1 (carboxylesterase 1)
- CETP (cholesteryl ester transfer protein)
- CPT1A (carnitine palmitoyltransferase 1A)
- CPT1B (carnitine palmitoyltransferase 1B)
- CPT2 (carnitine palmitoyltransferase 2)
- DGAT1 (diacylglycerol O-acyltransferase 1)
- DGAT2 (diacylglycerol O-acyltransferase 2)
- LIPA (lipase A, lysosomal acid type)
- LIPC (lipase C, hepatic type)
- LIPE (lipase E, hormone sensitive type)
- LIPF (lipase F, gastric type)
- LIPG (lipase G, endothelial type)
- LPL (lipoprotein lipase)
- MGLL (monoglyceride lipase)
- MOGAT1 (monoacylglycerol O-acyltransferase 1)
- MOGAT2 (monoacylglycerol O-acyltransferase 2)
- MOGAT3 (monoacylglycerol O-acyltransferase 3)
- MTTP (microsomal triglyceride transfer protein)
- P4HB (prolyl 4-hydroxylase subunit beta)
- PLB1 (phospholipase B1)
- PNLIP (pancreatic lipase)
- PNLIPRP1 (pancreatic lipase related protein 1)
- PNLIPRP2 (pancreatic lipase related protein 2 (gene/pseudogene))
- PNPLA3 (patatin like domain 3, 1-acylglycerol-3-phosphate O-acyltransferase)
- PNPLA4 (patatin like domain 4, phospholipase and triacylglycerol lipase)
- SLC27A1 (solute carrier family 27 member 1)

Gene set: TG(24:1(15Z)/20:3(5Z,8Z,11Z)/18:3(9Z,12Z,15Z))
Link: http://www.hmdb.ca/metabolites/HMDB52118
